PTPRS
Homo sapiens, Enrichr library BioPlex 2017

Set type: proteins that physically interact with the named protein or belong to its complex
Resource: http://bioplex.hms.harvard.edu/

Genes (27):
SLC39A5 TNF STX11 MMP3 HEPACAM2 HLA-DPA1 TMEM231 TNFSF8 PCDHGB1 LRRIQ1 LIPG IL13RA2 RUSF1 TGFBR2 FKBP9 CDC50B CRP ARRDC3 FCGRT MANSC1 PCDH12 KLRG2 NTRK3 GINM1 MRAP2
CLU CEACAM21
